arc ant DR
Caenorhabditis elegans, Alliance of Genome Resources curated wild-type expression

Embryonic cell of pedigree ABaraaapppa, interface between pharynx and hypodermis, form anterior part of the buccal cavity.

Identifier: WBbt:0004571
Synonyms: ABaraaapppa
Parent terms: is a anterior arcade cell; is a embryonic cell

Genes expressed here (1):
- pha-4 (Defective pharyngeal development protein 4): (Nematoda Life Stage, in situ reporter) PMID:31525188
